Organism: Homo sapiens
Source: miEAA, NPInter mature

microRNAs (4):
hsa-miR-125a-3p, hsa-miR-204-3p, hsa-miR-211-3p, hsa-miR-212-5p

microRNA set: RP5-1142A6.8
